Organism: Homo sapiens
Source: Harmonizome dataset GeneRIF Biological Term Annotations
Set type: biological term
Association: gene-biological term associations from literature-supported statements describing functions of genes
Measurement: association by literature curation

Genes (121):
ABCB4, ABCB6, ACE, ADH1C, ADSL, AKT1, ANKH, APC, APOA5, APOE, AR, ATP2A2, ATP2C1, ATXN3, BACE1, BMPR1A, BRAF, C5AR1, CASR, CDK4, CDKN2A, CLN3, COMT, CREBBP, CTSC,
CYP1B1, CYP2D6, CYSLTR1, DNAH5, DTNBP1, EDC4, EGFR, EPAS1, ERCC6, ERCC8, ERG, ESR2, FABP3, FABP5, FABP7, FLG, FRYL, FUS, GBA1, GCK, GNPTAB, GNPTG, GSTM1, GSTT1, HFE,
HGF, HIF1A, HLA-DRB1, HMGA1, IFI44L, IFNL3, IGF1R, IL10, IL33R, INSR, KDR, KLHL7, KLK3, KMT2A, LDLR, LMNB1, LOXL1, LRRK2, LYZ, MAOB, MAPT, MARF1, MBTPS2, MC4R, MEN1,
MET, MOG, MUTYH, MYCBP2, MYOC, NAGPA, NF1, NOD2, NPPB, NR3C2, NRXN1, PADI4, PAX6, PCA3, PLA2R1, PLN, POMGNT1, POU5F1, PPARG, PREP, PRKCG, PRSS53, PTPN22, RLBP1, ROR2,
SERPINA1, SLC20A2, SLC6A4, SMAD4, SOX2, SRD5A2, TAP1, TAP2, TGFB1, TMPRSS15, TNF, TNFSF10, TPH1, TPH2, TPM3, TPP2, TRPS1, UNC93B1, VEGFA, WFDC2, ZNF804A

Gene list: date
